# intermediate filament organization

Organism: Homo sapiens
Source: Harmonizome dataset GO Biological Process Annotations 2023
Set type: biological process
Association: gene-biological process associations from curated gene annotations
Measurement: association by literature curation

Control of the spatial distribution of intermediate filaments; includes organizing filaments into meshworks, bundles, or other structures, as by cross-linking. (Gene Ontology, GO_0045109)

Genes (69):
KRT3, KRT33A, KRT84, KRT7, KRT75, VIM, DSP, KRT83, PKP2, KRT39, DES, KRT77, KRT6B, KRT26, AGFG1, BFSP2, KRT24, KRT14, TCHH, KRT71, KRT10, KRT82, GFAP, EPPK1, KRT31,
KRT76, KRT4, LOC100653049, KRT25, KRT12, INA, KRT15, KRT79, KRT35, KRT72, KRT5, KRT27, BFSP1, KRT81, MTM1, KRT13, PKP1, KLHL24, KRT16, KRT74, KRT17, KRT1, DNAJB6, KRT20, KRT86,
KRT40, KRT34, KRT32, KRT6A, KRT36, KRT2, KRT19, KRT9, KRT78, KRT80, KRT37, NEFL, BBLN, KRT73, KRT23, KRT85, KRT28, KRT38, KRT33B

Link: http://amigo.geneontology.org/amigo/term/GO_0045109
